Organism: Homo sapiens
Source: Enrichr library Rummagene signatures
Set type: gene sets mined from supplementary tables of open-access papers
Resource: https://rummagene.com/

Labelled down (25):
TIGIT, RGS1, DUSP1, SRGN, PHF1, RPS26P11, LGALS3, MSN, FOS, CCL5, CCL20, TBC1D4, MT2A, CD2, JUN, MT1X, IFITM2, KLRB1, IFITM3, FOSB, ATP1B3, RPS26, MAF, TXNIP, LMNA

Gene set: PMC9589005-mmc2.xlsx-DP DN 4-Unnamed 0
Study: PMC9589005
